feeding behavior (GO:0007631)
Rattus norvegicus, miEAA, GO Annotations indirect mature

microRNAs (6):
- rno-let-7d-5p
- rno-miR-10b-5p
- rno-miR-124-3p
- rno-miR-134-5p
- rno-miR-206-3p
- rno-miR-376b-5p
